GLIA
Homo sapiens, Enrichr library TISSUES Curated 2025

Set type: genes or proteins expressed in a tissue or cell type
Resource: https://tissues.jensenlab.org/Search

Genes (33):
- TGFBR2 (transforming growth factor beta receptor 2)
- RIN1 (Ras and Rab interactor 1)
- RIN2 (Ras and Rab interactor 2)
- CSNK1G3 (casein kinase 1 gamma 3)
- KIAA1549L (KIAA1549 like)
- CXCL11 (C-X-C motif chemokine ligand 11)
- EIF2S3 (eukaryotic translation initiation factor 2 subunit gamma)
- DNM2 (dynamin 2)
- APOBEC3H (apolipoprotein B mRNA editing enzyme catalytic subunit 3H)
- ZNF660 (zinc finger protein 660)
- ATG16L2 (autophagy related 16 like 2)
- DNAI3 (dynein axonemal intermediate chain 3)
- ASCC1 (activating signal cointegrator 1 complex subunit 1)
- PKM (pyruvate kinase M1/2)
- MAPKAP1 (MAPK associated protein 1)
- CCRL2 (C-C motif chemokine receptor like 2)
- SACS (sacsin molecular chaperone)
- ATP6V0A2 (ATPase H+ transporting V0 subunit a2)
- NEMF (nuclear export mediator factor)
- TP53 (tumor protein p53)
- PGM1 (phosphoglucomutase 1)
- ZGRF1 (zinc finger GRF-type containing 1)
- TRIM6-TRIM34 (TRIM6-TRIM34 readthrough)
- MTDH (metadherin)
- HOOK3 (hook microtubule tethering protein 3)
- CXCR3 (C-X-C motif chemokine receptor 3)
- TXNRD1 (thioredoxin reductase 1)
- CD164 (CD164 molecule)
- AHNAK2 (AHNAK nucleoprotein 2)
- SNAP47 (synaptosome associated protein 47)
- FRMD5 (FERM domain containing 5)
- CHRDL1 (chordin like 1)
- PRMT1 (protein arginine methyltransferase 1)
